Set: neoplasm of the gastrointestinal tract
Species: Homo sapiens
Database: Harmonizome dataset HPO Gene-Disease Associations
Description: A tumor (abnormal growth of tissue) of the gastrointestinal tract. (Human Phenotype Ontology, HP_0007378)
Link: http://compbio.charite.de/hpoweb/showterm?id=HP:0007378
Set type: phenotype
Association: gene-phenotype associations by mapping disease genes to disease phenotypes
Measurement: association by data aggregation

Genes (129):
- MSH6 (mutS homolog 6)
- BAX (BCL2 associated X, apoptosis regulator)
- EDN3 (endothelin 3)
- FLCN (folliculin)
- CHEK2 (checkpoint kinase 2)
- CD81 (CD81 molecule)
- BUB1 (BUB1 mitotic checkpoint serine/threonine kinase)
- GPC4 (glypican 4)
- KRAS (KRas proto-oncogene, GTPase)
- DCC (DCC netrin 1 receptor)
- ACVRL1 (activin A receptor like type 1)
- AKT1 (AKT serine/threonine kinase 1)
- COL14A1 (collagen type XIV alpha 1 chain)
- MLH1 (mutL homolog 1)
- IRF1 (interferon regulatory factor 1)
- MS4A1 (membrane spanning 4-domains A1)
- MCC (MCC regulator of Wnt signaling pathway)
- WT1 (WT1 transcription factor)
- ENG (endoglin)
- SUFU (SUFU negative regulator of hedgehog signaling)
- EPCAM (epithelial cell adhesion molecule)
- DNASE1L3 (deoxyribonuclease 1L3)
- POU6F2 (POU class 6 homeobox 2)
- AAGAB (alpha and gamma adaptin binding protein)
- NRTN (neurturin)
- GREM1 (gremlin 1, DAN family BMP antagonist)
- CASP10 (caspase 10)
- MC1R (melanocortin 1 receptor)
- SDHD (succinate dehydrogenase complex subunit D)
- CDKN2B (cyclin dependent kinase inhibitor 2B)
- CDKN2D (cyclin dependent kinase inhibitor 2D)
- LRRFIP2 (LRR binding FLII interacting protein 2)
- NSD1 (nuclear receptor binding SET domain protein 1)
- SDHA (succinate dehydrogenase complex flavoprotein subunit A)
- PRKCD (protein kinase C delta)
- PTPRJ (protein tyrosine phosphatase receptor type J)
- MSH2 (mutS homolog 2)
- ERBB2 (erb-b2 receptor tyrosine kinase 2)
- MET (MET proto-oncogene, receptor tyrosine kinase)
- TERT (telomerase reverse transcriptase)
- H19 (H19 imprinted maternally expressed transcript)
- SDHC (succinate dehydrogenase complex subunit C)
- PDGFRA (platelet derived growth factor receptor alpha)
- ICOS (inducible T cell costimulator)
- AXIN1 (axin 1)
- UROD (uroporphyrinogen decarboxylase)
- MUTYH (mutY DNA glycosylase)
- CDKN1C (cyclin dependent kinase inhibitor 1C)
- FAH (fumarylacetoacetate hydrolase)
- PTCH2 (patched 2)
- TNFRSF13C (TNF receptor superfamily member 13C)
- SLC25A13 (solute carrier family 25 member 13)
- FH (fumarate hydratase)
- TP53 (tumor protein p53)
- BLM (BLM RecQ like helicase)
- GDNF (glial cell derived neurotrophic factor)
- GPC3 (glypican 3)
- MDM2 (MDM2 proto-oncogene)
- KIT (KIT proto-oncogene, receptor tyrosine kinase)
- TNFSF12 (TNF superfamily member 12)
- TREX1 (three prime repair exonuclease 1)
- ECE1 (endothelin converting enzyme 1)
- JAG1 (jagged canonical Notch ligand 1)
- ABCB11 (ATP binding cassette subfamily B member 11)
- BUB3 (BUB3 mitotic checkpoint protein)
- TGFBR2 (transforming growth factor beta receptor 2)
- HMBS (hydroxymethylbilane synthase)
- PMS1 (PMS1 homolog 1, mismatch repair system component)
- HBB (hemoglobin subunit beta)
- APC (APC regulator of Wnt signaling pathway)
- L1CAM (L1 cell adhesion molecule)
- BMPR1A (bone morphogenetic protein receptor type 1A)
- HFE (homeostatic iron regulator)
- RHBDF2 (rhomboid 5 homolog 2)
- PTEN (phosphatase and tensin homolog)
- PTPN12 (protein tyrosine phosphatase non-receptor type 12)
- SERPINA1 (serpin family A member 1)
- NRAS (NRAS proto-oncogene, GTPase)
- SLC37A4 (solute carrier family 37 member 4)
- PIEZO2 (piezo type mechanosensitive ion channel component 2)
- INPP5E (inositol polyphosphate-5-phosphatase E)
- CDKN2A (cyclin dependent kinase inhibitor 2A)
- MLH3 (mutL homolog 3)
- KCNQ1OT1 (KCNQ1 opposite strand/antisense transcript 1)
- IGF2R (insulin like growth factor 2 receptor)
- PDGFRL (platelet derived growth factor receptor like)
- RPGRIP1L (RPGRIP1 like)
- G6PC1 (glucose-6-phosphatase catalytic subunit 1)
- CTNNB1 (catenin beta 1)
- TMEM67 (transmembrane protein 67)
- KLF6 (KLF transcription factor 6)
- PMS2 (PMS1 homolog 2, mismatch repair system component)
- CTHRC1 (collagen triple helix repeat containing 1)
- CC2D2A (coiled-coil and C2 domain containing 2A)
- FGFR3 (fibroblast growth factor receptor 3)
- TNFRSF13B (TNF receptor superfamily member 13B)
- POT1 (protection of telomeres 1)
- GDF2 (growth differentiation factor 2)
- DIS3L2 (DIS3 like 3'-5' exoribonuclease 2)
- WRN (WRN RecQ like helicase)
- EWSR1 (EWS RNA binding protein 1)
- STK11 (serine/threonine kinase 11)
- PIK3CA (phosphatidylinositol-4,5-bisphosphate 3-kinase catalytic subunit alpha)
- CDK4 (cyclin dependent kinase 4)
- CR2 (complement C3d receptor 2)
- AXIN2 (axin 2)
- MEN1 (menin 1)
- PTCH1 (patched 1)
- SETBP1 (SET binding protein 1)
- LRBA (LPS responsive beige-like anchor protein)
- EP300 (EP300 lysine acetyltransferase)
- CEP57 (centrosomal protein 57)
- SDHB (succinate dehydrogenase complex iron sulfur subunit B)
- BUB1B (BUB1 mitotic checkpoint serine/threonine kinase B)
- MSR1 (macrophage scavenger receptor 1)
- EDNRB (endothelin receptor type B)
- SMAD4 (SMAD family member 4)
- FGFR2 (fibroblast growth factor receptor 2)
- NFKB2 (nuclear factor kappa B subunit 2)
- ASCC1 (activating signal cointegrator 1 complex subunit 1)
- KLLN (killin, p53 regulated DNA replication inhibitor)
- HNF1A (HNF1 homeobox A)
- RPS19 (ribosomal protein S19)
- CD19 (CD19 molecule)
- PTPN3 (protein tyrosine phosphatase non-receptor type 3)
- RET (ret proto-oncogene)
- CASP8 (caspase 8)
- GNAS (GNAS complex locus)
- RAD54B (RAD54 homolog B)
